Autoimmune Thyroid Disease (Aitd)
Homo sapiens, Harmonizome dataset DisGeNET Gene-Disease Associations

Link: https://www.disgenet.org/browser/0/1/0/C3840565
Set type: disease
Association: gene-disease associations curated from genetic association studies
Measurement: genetic association by data aggregation from genome-wide association and other genetic association studies

Genes (123):
ABCC1, ACOT11, AGO1, ARHGAP24, ARHGEF2, ARMH1, ASB11, BACH2, BCL2, BLK, CCL17, CCL2, CD226, CD68, CDKN2A, CLDN1, CLDN7, CLEC16A, CTLA4, CXCL12, CXCL8, CXCL9, DICER1, DNASE1, DROSHA,
EBNA1BP2, ERAP1, ERBB3, FABP5, FASLG, FCRL3, FLNB, FLVCR1, FOXP3, GAD1, GLUL, GNAO1, GPC5, GPX4, HAVCR2, HLA-A, HLA-B, HLA-DOA, HLA-DPB1, HLA-DQA1, HLA-DQB1, HLA-DQB2, HLA-DRB1, ICAM1, IL10,
IL12B, IL13, IL16, IL17A, IL18, IL21, IL21R, IL22, IL23R, IL25, IL2RA, IL37, IL6, IL9, INS, IRF8, ISG20, LANCL1, LGALS1, LGALS9, LXN, MAPK1, MARCKSL1, MBL2, MYDGF,
NUDT10, PCYT1A, PDE4B, PIP, PSMD7, PTCH1, PTGDR2, PTGDS, PTPN22, RABEPK, RBM45, RPSA, S100A4, SCGB3A2, SELENOP, SERPINA7, SIRT1, SLAMF1, SLC26A4, SOCS1, SPP1, STAT3, STAT4, STAT6, SUMO4,
TG, TGFB1, THRB, TLR10, TMEM39A, TNF, TNFAIP3, TNFRSF12A, TNFRSF18, TNFRSF1A, TNFRSF1B, TNFRSF25, TNFSF10, TP63, TP73, TPO, TRAF1, TSHR, UBASH3A, VDR, VEGFA, WLS, ZFAT
